TE-1
Homo sapiens, Harmonizome dataset COSMIC Cell Line Gene CNV Profiles

A immortal human esophagus-derived cell line cell that has the characteristics: Human cell line derived from esophageal cancer. Squamous cell carcinoma. TKG0462(Deposited from Tohoku Univ.). (Cell Line Ontology, CLO_0051369)

Set type: cell line
Association: gene-cell line associations by copy number variation of gene across cell lines
Measurement: copy number variation by microarray

High copy number (1284):
MIR4780, TRABD2A, KCMF1, THNSL2, SMYD1, TMSB10, LOC284950, ATOH8, KRCC1, FABP1, GNLY, ST3GAL5, SRD5A2, TP53I3, DRC1, TTC27, FKBP1B, LOC728819, CYP1B1-AS1, ADCY3, SLC35F6, LOC100271832, PFN4, SPAST, NCOA1,
ZNF519, LINC00486, WDCP, SNORD92, ITSN2, MIR558, LINC02898, WDR43, DYNC2LI1, MAT2A, NLRC4, ABCG8, KCNK3, MIR548AD, PREPL, MEMO1, TMEM150A, RPIA, DNAJC27, ADGRF3, DNAJC27-AS1, USP39, ATL2, GALNT14, PLEKHH2,
CIB4, SPMIP9, DPY30, TOGARAM2, EFR3B, ELMOD3, CENPO, CIMIP2C, PCARE, LOC388942, CAPG, DTNB, SLC3A1, ABCG5, SFTPB, CYP1B1, BIRC6, VAMP5, VAMP8, SELENOI, SLC30A6, LRPPRC, HADHB, SNORD53, SH2D6,
RMDN2-AS1, TCF7L1, LOC100630918, EHD3, XDH, TRMT61B, PKDCC, TGOLN2, GGCX, RETSAT, EIF2AK3, DNMT3A, MIR4765, CAPN14, POMC, FOSL2, MFSD2B, CENPA, MYADML, ATAD2B, LOC1720, SPDYA, C2orf68, FOXI3, PPM1B,
PPP1CB, PTRHD1, MIR1301, RNF181, FAM228B, FAM228A, ANKRD20A5P, LOC100505716, UBXN2A, YIPF4, OTOF, FOXN2, PPP1R21, ASXL2, MIR4263, SNRPD3, QPCT, PBLD, TMEM247, MTRNR2L5, TSLIG3A, HERC4, MIR4526, GTF2A1L, EMILIN1,
RMDN2, RASGRP3, PREB, KIF3C, CEBPZ, TRIM54, ATP6V1E2, MIR4436A, PRKD3, DNAJC12, DNA2, CAMKMT, MPV17, RUFY2, ABHD1, MC5R, SLC8A1, NDUFAF7, GPATCH11, AGBL5, GEMIN6, HNRNPH3, OXER1, SLC8A1-AS1, KHK,
GALM, STRN, ANKRD36BP2, ATRAID, GAREM2, DPYSL5, SULT6B1, ATOH7, GNAL, CRIPT, TMEM214, CAD, SIRT1, MORN2, SLC30A3, HADHA, DHX57, RHOQ, LRRTM3, EPAS1, SLC5A6, UCN, MAPRE3, DNAJC5G, ALK,
MIMS1, SIX2, SIX3, LHCGR, SRSF7, EIF2AK2, PIGF, HAAO, FEZ2, CAPN13, THUMPD2, LTBP1, SLC25A16, VIT, CLIP4, OST4, PRKCE, CGREF1, RNMT, TCF23, PLB1, TMEM178A, STON1, STON1-GTF2A1L, CDKL4,
MYPN, SRBD1, PPP3CB, GSDME, CDC42EP3, GSC2, SOS1, SRGAP2D, ZNF512, ZNF513, FSHR, PSMG2, GPN1, CPVL, KRTCAP3, SLC4A1AP, SPIRE1, SPATA31H1, THADA, FNDC4, APOB, NRBP1, LDAH, CEP76, LOC100506497,
SUPT7L, AFG3L2, RBKS, PTPN2, MYOZ1, SNX17, APCDD1, RHOB, RUMY2, NPY, MC2R, PALS2, ZFP36L2, H2BP1, NAPG, MIR4676, TSSK2, USP54, GCKR, LBH, TUBB6, TRIL, MSS51, OSBPL3, IFT172,
SYNPO2L, LOC375196, RAB10, RAB12, FCGR1BP, BABAM2, LCLAT1, DGCR11, ESS2, EIF2B4, GTF3C2, MIR5190, FTH1P3, ARHGEF33, CCDC121, MRPL33, PPM1G, BABAM2-AS1, TTC7A, PRELID3A, SLC25A1, MCFD2, YPEL5, RALBP1, C22orf39,
UFD1, LDLRAD4-AS1, GRID2IP, DAGLB, HIRA, CYTH3, STARD3NL, PLA2G12B, AGAP5, SPMIP4, OCM, ZNF815P, SFRP4, TWSG1, RSPH10B, CEP192, MRPS16, MIR550A3, ANKRD61, RSPH10B2, SEH1L, MRPL40, CHN2, DNAJC9-AS1, VAPA,
EPDR1, LDLRAD4, GPR141, ECD, PMS2, CREB5, PPP4R1, POFUT4, OIT3, RAC1, SEC24C, NUDT13, NDUFV2, PHYHIPL, MCU, CHCHD1, ANKRD12, RNU6-16P, CCZ1B, CDC45, STEAP1B, NME8, P4HA1, ZDHHC4, NDST2,
GLUD1P3, TXNDC2, PMS2CL, KDELR2, INTS15, ZNF12, ZNF853, EIF2AK1, DNAJC9, DPY19L2P3, CLDN5, ZSWIM8, CCZ1, PRR15, BMS1P4, MIR148A, GDF7, AIMP2, CYCS, NPVF, RAB31, USP42, FAM220A, FAM149B1, LOC100506178,
FAM13C, CLK2P1, AOAH-IT1, HOXA13, HOXA11, HOXA10, INMT-MINDY4, FKBP14, SNORD93, HOXA11-AS, INMT, NOTCH2, RAPGEF5, AOAH, EEPD1, HOXA7, HOXA6, HOXA5, HOXA4, HOXA3, HOXA2, HOXA1, HOXA9, MINDY4, LOC100192426,
CHST12, HOTAIRM1, LOC401296, MIR3943, PSMG3, UNCX, AEBP1, CRHR2, CBX3, MIR4649, MIR4648, TMED4, GARS1, SCRN1, CAMK2B, EVX1, MIR1200, KLHL7, ZFAND2A, MRLN, GNA12, OGDH, NACAD, CCM2, LOC401320,
UBE2D4, CCDC6, MRPS24, TTYH3, MATCAP2, NBPF7P, SNHG15, URGCP-MRPS24, TFAMP1, HOXA10-HOXA9, BLVRA, HECW1, PUM2, AQP1, URGCP, LRRC30, GPNMB, PSMA2, TOMM7, EIF3B, DDX56, POLM, NEUROD6, RPS2P32, NPC1L1,
MAFK, TMEM184A, SDC1, RAMP3, RASA4CP, JAZF1-AS1, MRM2, HOXA-AS3, INTS1, MYL7, STK31, SP4, MYO1G, DBNL, NUDCD3, MAD1L1, HYCC1, YKT6, IGF2BP3, HERPUD2, TRA2A, LFNG, FAM221A, COA1, SNX8,
NUDT1, SLC16A9, FASTKD4, LOC100506895, IQCE, MICALL2, LINC01553, ELMO1, PGAM2, SEPTIN7, C7orf25, NFE2L3, STK17A, ADCYAP1R1, CFAP144P1, GGCT, ADAM30, VPS41, SPDYE1, MALSU1, REG4, LOC541472, POLR2J4, RHOBTB1, MIR4655,
AMPH, CDK1, IL6, ANLN, AMZ1, LINC00957, GHRHR, HNRNPA2B1, CCDC126, MIR196B, NUP42, PSMG3-AS1, POLD2, GLI3, MRPL32, WIPF3, SNORA5C, SNORA5B, LAMA1, LINC00668, GCK, HS1BP3, BRAT1, PLEKHA8, HOTTIP,
ELFN1, LOC441204, GPR146, ADAP1, USP14, PPIA, BMPER, MIR339, COX19, HMGCS2, PHGDH, ZMIZ2, MIR550A1, GET4, KCNMA1, ZNRF2, IGFBP3, IGFBP1, NPSR1-AS1, H2AZ2, LOC401324, CDCA7L, SKAP2, SUN1, DKFZP586I1420,
ACTB, ZMIZ1-AS1, PURB, DPY19L2P1, CYP2W1, MIR589, WARS2, SNX10, ANK3, DNAH11, KIAA0087, DNAAF5, FBXL18, FSCN1, HIBADH, LINC02860, NPSR1, TBX15, NOD1, COLEC12, RNF216, LOC642361, ROCK1P1, TBX20, PTPRM,
POU6F2-AS1, CHLSN, THOC1, DPY19L1, MIR550B1, RNF216-IT1, ADCY1, TMEM254, LSM5, LOC100288974, EIF5AL1, PPIF, ITGB8, ABCB5, POU6F2, ZMIZ1, MPLKIP, YDJC, LINC00895, DLG5, RP9P, RALA, TMEM254-AS1, SP8, TAX1BP1,
CDK13, DLG5-AS1, LOC100130673, SFTPD, LOC100131257, SEPTIN7P2, RPL23P8, YAE1, CCDC116, CETN1, LINC00595, LINC00856, MBL1P, JAZF1, ITPRID1, LOC646999, PPP1R17, YPEL1, CLUL1, TYMS, PLAC9, KBTBD2, TBX1, RPS24, SDF2L1,
POLR3A, MIR550A2, UBE2L3, MIR550B2, MACC1-AS1, RTL10, POLR1F, CDC14C, INHBA-AS1, MIR301B, MACC1, DPY19L1P2, YES1, INHBA, MIR3146, LINC00857, ANXA11, ENOSF1, PPIL2, PDE1C, SEPT5-GP1BB, MIR130B, GNB1L, TMEM196, ZNRF2P1,
LOC284865, ABCB4, COMT, MIR1286, MIR185, LINC00896, VWC2, TWIST1, ADCYAP1, FERD3L, RTN4R, CROT, TANGO2, FIGNL1, LOC388849, MIR4761, TXNRD2, C1GALT1, ARVCF, ZPBP, ABCB1, KCNN3, DGCR8, PI4KAP2, TRMT2A,
CHRNB2, IKZF1, UBE2Q1, SHE, DBF4, MIR3618, SPMIP7, TMEM191B, TMEM191C, SLC25A40, RIMBP3, RUNDC3B, ZDHHC8, ADAR, RANBP1, PI4KAP1, MIR1306, DGCR6L, USP41P, DDC, GCNT7, RTF2, FAM209B, FAM209A, MIR4532,
HDAC9, LCE5A, CRNN, RPA3, SNX13, HIC2, IL6R, RIMBP3C, POM121L8P, CRCT1, PRPS1L1, MIOS, MIR646HG, CDH26, RAB22A, GRB10, EDN3, LCE6A, TFAP2C, COL28A1, PMEPA1, AQP10, FLG2, PPP1R3D, CIMIP1,
HAX1, MIR4533, ATP8B2, MIR1257, LCE1F, GLCCI1, SYCP2, FLG, GGT2P, FAM217B, POM121L7P, LCE3E, LCE3A, ZNF74, PHACTR3, ZNF831, APCDD1L-DT, CFAP141, NPEPL1, SPRR3, CTSZ, SCARF2, AHR, SLMO2-ATP5E, ATP5F1E,
CASS4, TAF4, VAPB, APCDD1L, UBAP2L, LTAP1, LCE2C, LCE2B, LCE2A, LCE2D, ADAM22, CSTF1, KLHL22, KPLCE, GNAS, IVL, TPM3, COXFA4, SPRR1A, SPRR1B, LCE4A, MED15, TUBB1, MIR190B, NXPH1,
COBL, LCE1B, LCE1C, LCE1A, MIR3147, LOC100506384, ICA1, PPP4R1L, LOC100130849, BCRP2, NELFCD, KPRP, SMCP, PRELID3B, SPRR2D, STX16, PHF14, LCE3D, SPRR4, POM121L4P, MIR296, MIR298, RPS27, PRR9, LOC650226,
P2RX6P, DKFZp434L192, DENND4B, SERPIND1, SLC27A3, SLC7A4, GATAD2B, INTS3, SLC39A1, SNAP29, ZNF716, NUP210L, GUSBP10, TMEM191A, GNAS-AS1, RAB13, JTB, CRTC2, LORICRIN, CREB3L4, LELP1, SPRR2E, SPRR2G, SPRR2F, SPRR2C,
SPRR2B, HRNR, PI4KA, ILF2, TSPAN13, CRKL, P2RX6, LZTR1, ARL4A, S100A13, S100A12, S100A14, S100A16, AGR2, AGR3, LRRC74BNL, SCIN, S100A7A, ETV1, S100A9, S100A8, S100A5, S100A4, S100A7, S100A6,
S100A1, S100A3, S100A2, CRPPA, AIFM3, THAP7, NPR1, CDH4, S100A7P3, CHTOP, THAP7-AS1, PGLYRP3, PGLYRP4, SNORA58, SNAPIN, SPRR2A, AGMO, SOSTDC1, ANKMY2, VWDE, MIR4283-1, MEOX2, LRRC72, TMEM106B, CHCHD2,
POM121L12, NUPR2, SNORA15, SUMF2, CCT6A, PHKG1, MIR3194, THSD7A, SNORD56, PSPH, MRPS17, SALL4, NIPSNAP2, DGKB, PER3P1, ZNF713, ATP9A, NFATC2, SEPTIN14, CBLN4, SNORA22, HPVC1, ZFP64, VSTM2A, DOK5,
CYP24A1, TSHZ2, MIR4756, SUMO1P1, ZNF217, BCAS1, PFDN4, SRD5A1, NSUN2, VOPP1, LRRC14B, PLEKHG4B, AHRR, MIR4635, EXOC3-AS1, LOC100506688, PDCD6, MIR4457, CLPTM1L, SDHA, LANCL2, IRX4, IRX2, NKD2, IRX2-DT,
SEC61G, SLC12A7, CCDC127, UBE2QL1, MIR4454, MIR4456, SLC9A3-OT1, CEP72, LINC02145, EXOC3, TPPP, MED10, MIR4277, LOC100996325, SLC6A19, NDUFS6, SLC9A3, MRPL36, TRIP13, LPCAT1, LOC728613, CFAP90, IRX1, ADAMTS16, EGFR-AS1,
TERT, SLC6A3, SLC6A18, SDHAP3, ANKRD33B, MTRR, CCT5, CMBL, MARCHF6, ATPSCKMT, EGFR, ZDHHC11, DAP, ROPN1L-AS1, FASTKD3, ROPN1L, MIR4636, DROSHA, BASP1-AS1, C5orf22, MIR4458, TARS1, LOC729506, MARCHF11, SNORD123,
BASP1, ZNF622, CARD6, TTC33, NPR3, RPL37, RETREG1, PRKAA1, LOC100506548, SEMA5A, TAS2R1, RXFP3, LOC340113, SUB1, SNORD72, LOC401177, AMACR, MYO10, MROH2B, PTGER4, PLCXD3, SLC45A2, C1QTNF3, C7, MIR4637,
MIR3650, SPEF2, RICTOR, LOC100130744, NUP155, DAB2, GDNF-AS1, WDR70, EGFLAM-AS4, EGFLAM-AS2, DNAH5, CPLANE1, ANKH, GDNF, OTULINL, EGFLAM, FYB1, C9, C6, IL7R, LIFR, SLC1A3, LOC100506639, CAPSL, NIPBL,
HMGCS1, ZBTB35, CCL28, GHR, ANXA2R, OSMR, LOC646719, OXCT1, LOC648987, FBXO4, LOC153684, TRIO, RIMOC1, LOC100132356, RANBP3L, TMEM267, SELENOP, CCDC152, UGT3A2, UGT3A1, SKP2, PAIP1, MIR580, C5orf34, LMBRD2,
FBXL7, MRPS30, AGXT2, DNAJC21, FGF10, RAD1, PRLR, HCN1, RAI14, TTC23L, BRIX1, NNT, LOC340107, CHMP3, ANAPC1, MIR4779, CYTOR, SNORD94, CTNNA2, LOC285074, PLGLB2, REEP1, DNAH6, POLR1A, FUNDC2P2,
PTCD3, RGPD1, RNF103-CHMP3, MIR4435-1, IMMT, KDM3A, LOC90784, MRPL35, RNF103, RMND5A, SUCLG1, GSTTP2, LOC391322, GSTT1, PRR20B, PRR20D, PRR20E, TDRD3, MIR3169, PCDH20, COX7A2L, ANAPC1P1, DIAPH3, DIAPH3-AS1, DIAPH3-AS2,
CD8A, CD8B, EML4, KCNG3, TARP, MSH2, KCNK12, FBXO11, IGKV3-11, EPCAM, PCDH17, MIR559, MSH6, HEATR5B, CTNNA3, GUCD1, KLHL29, MAP4K3, MTA3, CRIM1, LOC728730, LOC100288911, SOCS5, TRGC2, SNORD75,
PCDH15, LRP5L, PIEZO2, OR7E156P, LOC647264, CALM2, POM121L9P, DGCR5, DGCR2, CLTCL1, CRYBB2, CRYBB3, ANXA7, NRG3, BCRP3, NRXN1, ANXA2P3, IGLL3P, SPECC1L, UPB1, LOC645949, GGT1, ADORA2A-AS1, POM121L10P, STPG4,
ADORA2A, GSTT4, POM121L1P, GGTLC2, SNORA11, MIR650, VPREB1, SMARCB1, CHCHD10, GUSBP11, C22orf15, MMP11, VPREB3, RGL4, ZNF70, IGLL1, AP3M1, LOC388882, CES5AP1, CABIN1, DERL3, GSTT2, VCL, SLC2A11, TRGV3,
SUSD2, DDT, EMBP1, GGT5, MIF, DDTL, ZDHHC8BP, CAMK2G, OXGR1, PLAU, LOC646762, LOC100128531, LHFPL7, C10orf55, LINC00359, TOP1P2, KIAA1671, CFAP70, SGSM1, PIWIL3, PRAME, LOC648691, ZNF280B, ZNF280A, ADK,
ZNF503-AS1, ZNF503-AS2, ARHGAP28, CARD11, LRMDA, KLHL7-DT, ZNF503, IGLL5, GNAZ, FBXW4P1, TOP3B, RSPH14, PPM1F, TNRC18, KAT6B, RAB36, SFTPA1, LOC442497, TSPAN14, HS6ST3, BEND3P3, SAMD8, RBAK, SLC29A4, SH2D4B,
FAM20C, FLJ44511, COMTD1, PRXL2A, PDGFA, PRKAR1B, RBAKDN, ZNF890P, WIPI2, DUSP29, DUSP13B, VDAC2, SFTPA2, MAPK1, DUX4, ZCCHC24, MAT1A, AP5Z1, RBAK-RBAKDN, DYDC1, RNF216P1, RADIL, MIR4656, LINC00265, FOXK1,
MMD2, PAPOLB, LINC00525, DYDC2, PKD1L1-AS1, LINC02902, RP9, DPY19L1P1, BBS9, NT5C3A, FKBP9, AVL9, SNORD65, SUN3, UPP1, SDK1, TNS3, PKD1L1, C7orf57, SNORD5, HUS1, TDRD10, SNORA9, ABCA13, LCE1E,
LCE1D, ZNF479, BCR, BZW2, PTHLH, MIR4278, TENT4A, HPYR1, DNAAF11, BRD9, LOC442132, PHF20L1, ADCY2, TMEM71, TG, KCNQ3, ZFR, MIR4279, MTMR12, ADAMTS12, LOC285692, PDZD2, GOLPH3, CTNND2, LSP1P3,
CDH6, PRDM9, CDH10, PMCHL1, CDH9, GUSBP1, CDH12, CDH18, SNORD112

Low copy number (25):
POTEA, ADAM2, FNTA, HGSNAT, ZMAT4, CHRNA6, IDO1, IDO2, CHRNB3, KAT6A, POLB, VDAC3, DKK4, NKX6-3, SMIM19, PLAT, AP3M2, HOOK3, MIR4469, THAP1, RNF170, SLC20A2, ANK1, IKBKB, UGT2B28
